Set: Top 500 upregulated genes for SARS-CoV-2 in human colon organoid from GSE148696
Species: Homo sapiens
Database: Enrichr library COVID-19 Related Gene Sets 2021
Study: GSE148696
Set type: gene sets from coronavirus studies: infection signatures, host interactors and screen hits
Resource: https://maayanlab.cloud/covid19/

Genes (452):
ACAA2, ACOT9, ACOX1, ACSL5, ACTR3, ADAM28, ADAM9, ADAMTS9, ADM2, ADRA2C, AHNAK2, AKAP12, AKR1C3, ALDH1A2, AMIGO2, ANGPTL4, ANKAR, ANXA1, ANXA2, ANXA3, ANXA5, AP4S1, APOL1, ARFGAP3, ARHGAP18,
ARL14, ARL4A, ARL6IP5, ARRDC3, ATF3, ATG4A, ATOSB, ATP6V1D, ATP6V1E1, ATP9A, B2M, B3GNT5, B3GNT7, BAMBI, BBS9, BCL10, BEX1, BHLHE40, BIRC2, BIRC3, BLVRA, BMF, BNIP3L, C2, C3,
CAP1, CAPG, CAPRIN2, CASP4, CASP5, CAT, CAV1, CBLN3, CCDC121, CCDC69, CCL2, CCNG2, CD109, CD47, CD55, CD59, CDC42, CDKN2B, CEACAM1, CEACAM5, CEACAM6, CEACAM7, CELSR1, CFB, CFI,
CHMP2B, CLDN18, CLIC5, CLIP4, CMTM3, COL12A1, CP, CPNE5, CRABP2, CREB5, CSF2, CSGALNACT1, CTNNB1, CTSE, CTSS, CTTNBP2NL, CXCL1, CXCL10, CXCL11, CXCL2, CXCL3, CXCL5, CXCL6, CYP2B6, DDX60L,
DHRS9, DKK1, DNAH5, DNAJB9, DNAJC15, DNAJC28, DOCK11, DPY19L1, DSE, DSTN, DTNA, DUOX2, DUOXA2, DUSP10, ECE1, ECT2, EDN1, EFNA1, EFNB2, EGLN3, EGR1, ELL2, EMP1, EMP3, EPHB6,
EPSTI1, ERRFI1, ETNK2, ETS1, FAM227A, FEZ2, FILIP1L, FNDC3B, FOS, FOXL1, FOXQ1, FRMD4B, FSTL1, GALNT1, GBP1, GBP2, GBP3, GCA, GCNT3, GDE1, GDPD1, GJB3, GJB4, GNG5, GNRH1,
GPR137B, GPR161, GPRC5A, GPX8, GSPT2, GTF2B, GULP1, HABP2, HBP1, HDAC9, HERPUD1, HHLA2, HMOX1, HOXC9, HRH1, HSPA13, HSPA5, ICAM1, ID1, IDS, IER3, IFI16, IFI6, IFIT5, IFNAR2,
IFNGR1, IFNGR2, IFT57, IL18, IL1A, IL1B, IL1RAP, IL23A, IL2RG, IL32, IL7, INHA, INPP4B, INSIG2, IRF1, IRF9, ISG20, ITGA2, ITGA5, ITGAV, ITGB1, ITGB6, ITGB8, JAK3, KATNBL1,
KCTD11, KCTD9, KLF10, KLF12, KLF6, KLF7, KLHL5, KRT18, KRT6B, KRT7, KRT8, KRT80, KRTAP5-1, KTN1, KYNU, L1CAM, LAMA3, LAMA4, LAMC2, LBH, LCA5, LCN2, LGALS1, LGALS3, LIPH,
LPAR6, LPXN, LYPD1, LYST, MALT1, MAOB, MAP1LC3B, MAP3K1, MARCKS, MARK1, MBNL2, MDFI, ME1, MMP1, MMP10, MMP7, MORC3, MORC4, MOSPD2, MPDZ, MSANTD3, MSX2, MTMR11, MUC17, MXD1,
MYEOV, MYH15, MYL12A, MYL12B, NAV3, NCEH1, NCK1, NCOA7, NDP, NDUFV2, NEDD9, NEK7, NES, NET1, NFKBIA, NHS, NMRK1, NPHP1, NUDT4, OCIAD2, ODAM, OPTN, OSMR, OTUD1, P4HA1,
P4HA2, PARP8, PCMTD1, PDE5A, PDE6D, PDGFB, PDIA3, PDLIM7, PERP, PGM2L1, PGM3, PID1, PIK3C3, PIK3IP1, PIR, PLAC8, PLAT, PLAU, PLAUR, PLEKHH2, PLK2, PLOD2, PLS3, PLSCR1, PMEPA1,
PNPLA8, POC1B, POLD4, POMP, PON2, PPARGC1A, PRKACB, PROS1, PROX1, PRSS1, PRSS2, PSMD10, PSTPIP2, PTAFR, PTPRR, QPCT, RAB11A, RAB30, RAB7B, RAB8B, RAP1B, RASA2, RASGEF1B, RASSF6, RASSF9,
RBM7, RBP1, RGS2, RHOB, RHOC, RIGI, RIOK3, RND1, RND3, RNF186, RNF19A, RNFT1, RRAS, S100A10, S100A11, S100A2, S100A3, S100A4, S100A6, S100P, SAT1, SDC4, SDCBP, SEC22A, SEC61G,
SEMA3C, SEMA7A, SERPINA1, SERPINA3, SERPINA4, SERPINB8, SERPINB9, SERPINE2, SERTAD1, SESTD1, SGCE, SGK1, SGPP2, SH3GLB1, SH3KBP1, SHROOM4, SKIL, SLC16A4, SLC2A12, SLC2A3, SLC40A1, SLC6A14, SLC9B2, SLCO2A1, SOCS3,
SOD2, SOS2, SP100, SP110, SPINK1, SPOCD1, SPPL2A, SRD5A3, SRPX2, STK17A, STMN2, TACSTD2, TAX1BP1, TBL1XR1, TCEAL8, TCN1, TFF1, TFPI, TGFB1I1, TGFBI, TIPARP, TLR4, TM4SF1, TM4SF18, TMBIM1,
TMC7, TMCC1, TMEM106B, TMEM139, TMEM217, TMEM37, TMSB4X, TNF, TNFAIP3, TNFAIP8, TNFRSF11B, TNFSF10, TNNT2, TPBG, TPK1, TPM4, TPST1, TRAM1, TRIM69, TSPAN2, TTC9, TUBA1A, TUBB3, TUBB6, TWSG1,
UBD, UBE2L6, UGP2, UGT2A3, UGT2B7, UNC13D, USP53, VAMP5, VAV3, VCAN, VEZT, VIM, VLDLR, VMP1, VNN1, VRK2, YIPF1, YPEL5, YWHAZ, ZBTB20, ZCRB1, ZDHHC2, ZFP36L1, ZNF214, ZNF222,
ZNF396, ZNF532
